Organism: Danio rerio
Source: Gene Ontology annotations
Aspect: biological process
Evidence codes: IMP mutant phenotype

Genes annotated directly (3):
- top2a (DNA topoisomerase II alpha): acts upstream of or within, IMP PMID:19380487
- uhrf1 (ubiquitin-like with PHD and ring finger domains 1): acts upstream of or within, IMP PMID:17242348
- klf1 (KLF transcription factor 1): involved in, IMP (occurs in heart) PMID:33833125

Further genes annotated to more specific terms (15):
- glis3 (GLIS family zinc finger 3)
- gckr (glucokinase regulator)
- ide (insulin degrading enzyme)
- telo2 (TEL2, telomere maintenance 2, homolog (S. cerevisiae))
- fitm2 (fat storage inducing transmembrane protein 2)
- wfs1b (Wolfram syndrome 1b (wolframin))
- adamts9 (ADAM metallopeptidase with thrombospondin type 1 motif, 9)
- notch2 (notch receptor 2)
- cdkal1 (CDKAL1 threonylcarbamoyladenosine tRNA methylthiotransferase)
- alms1 (ALMS1 centrosome and basal body associated protein)
- hdac1 (histone deacetylase 1)
- gck (glucokinase (hexokinase 4))
- hnf4a (hepatocyte nuclear factor 4, alpha)
- ddx20 (DEAD-box helicase 20)
- hnf1ba (HNF1 homeobox Ba)

GO term: animal organ regeneration
The regrowth of a lost or destroyed animal organ.
Identifier: GO:0031100
Parent terms: is a regeneration; is a animal organ development
Child terms with annotated genes: liver regeneration (3); pancreas regeneration (12)
